Descemet Membrane Folds
Homo sapiens, Human Phenotype Ontology gene annotations

Presence of folds in the Descemet membrane, which is the basement membrane of the endothelial (inner) cell layer of the cornea. Descemet membrane folds are generally a manifestation of inflammation or edema of the cornea.

Identifier: HP:0012039
Parent terms: is a Abnormal Descemet membrane morphology

Genes with this phenotype in their diseases (1):
- COL8A2 (collagen type VIII alpha 2 chain): corneal dystrophy, Fuchs endothelial, 1 (OMIM:136800)
